Multiple Epiphyseal Dysplasia
Homo sapiens, DisGeNET, curated associations

UMLS: C0026760
Class: Congenital Abnormality

Associated genes (20):
- COL9A1 (collagen type IX alpha 1 chain): score 0.70; CTD, GENOMICS_ENGLAND; 3 papers
- SLC26A2 (solute carrier family 26 member 2): score 0.50; GENOMICS_ENGLAND; 1 papers
- MATN3 (matrilin 3): score 0.50; GENOMICS_ENGLAND; 2 papers
- COL2A1 (collagen type II alpha 1 chain): score 0.41; CTD; 1 papers
- COL9A2 (collagen type IX alpha 2 chain): score 0.40; GENOMICS_ENGLAND; 1 papers
- COL9A3 (collagen type IX alpha 3 chain): score 0.40; GENOMICS_ENGLAND; 1 papers
- BCL2 (BCL2 apoptosis regulator): score 0.30; CTD; 1 papers
- COL11A1 (collagen type XI alpha 1 chain): score 0.30; CTD; 1 papers
- FLNA (filamin A): score 0.30; CTD; 1 papers
- FLT1 (fms related receptor tyrosine kinase 1): score 0.30; CTD; 1 papers
- GLB1 (galactosidase beta 1): score 0.30; CTD; 1 papers
- HSPG2 (heparan sulfate proteoglycan 2): score 0.30; CTD; 2 papers
- KDR (kinase insert domain receptor): score 0.30; CTD; 1 papers
- TRAPPC2 (trafficking protein particle complex subunit 2): score 0.30; CTD; 0 papers
- VEGFA (vascular endothelial growth factor A): score 0.30; CTD; 1 papers
- CHST3 (carbohydrate sulfotransferase 3): score 0.30; CTD; 1 papers
- ADAMTSL2 (ADAMTS like 2): score 0.30; CTD; 1 papers
- DLL3 (delta like canonical Notch ligand 3): score 0.30; CTD; 1 papers
- SOST (sclerostin): score 0.30; CTD; 0 papers
- TRPV4 (transient receptor potential cation channel subfamily V member 4): score 0.30; CTD; 1 papers
